Set: action
Species: Homo sapiens
Database: Harmonizome dataset GeneRIF Biological Term Annotations
Set type: biological term
Association: gene-biological term associations from literature-supported statements describing functions of genes
Measurement: association by literature curation

Genes (999):
CDH1, CHEK1, CHRM3, GMIP, RHOB, GPER1, SST, PLA2G3, KLF6, PIK3R1, CACNA1C, NRG1, GREM1, E2F1, HDAC5, FASN, CCN5, NKD2, MCM2, PRKCD, TIPIN, HSP90AA1, FGFR4, SOCS3, INHBA,
SATB1, APEX1, GIP, MIR7-1, SREBF1, FGA, GM2A, NFATC2, P2RX7, RNASE3, UMOD, VKORC1L1, RETN, CGA, THRA, ELSPBP1, HGF, TLR8, P2RY2, AKAP6, NCK2, RAD18, CORIN, RELA, ABL1,
PCSK5, ANGPTL8, PPP2R5A, PIK3CB, PPARD, SERPINE1, HEPH, TAL1, NES, MAPK3, SUFU, RXFP1, BDKRB1, TGM4, PTH, INHBB, TNFRSF6B, IKBKG, CYBB, NDN, SOD1, SGK1, IL33, FAAH, VDR,
SMAD3, NR3C1, CASP7, VEGFA, NOD2, SULT1A3, PLA2G7, ELAVL2, CDA, TCP1, SKI, SULT2B1, PCK1, CRYGD, ADIPOQ, NF1, KCNQ1, HIRA, SOCS7, SPIB, CCNT1, CASR, SDC2, GRPR, AMER1,
PRKAB1, KDELR1, APOC3, PRLR, P2RX3, GFER, YWHAQ, SPHK1, MIR221, SNCA, DRD2, MIR143, ZBTB35, MMP1, UBE2N, AGT, CSF2RA, CAMP, GHRL, ADRM1, PTEN, TNK2, MLNR, APC, IGF2BP2,
HAMP, ADAM17, THRB, DCXR, FCGR1A, PIK3CA, PDIA2, ZEB1, STK11, IGFBP4, GLI3, CREB3L3, PAK1, FIS1, NPR3, ABCB1, PRDX2, MIF, ARHGEF1, SIGMAR1, SH3GLB1, PEBP1, EDNRA, AGR2, AGO2,
NECTIN4, ERCC1, FZD2, HMBS, LTB4R, AKIP1, GABBR1, AVP, UCN, VHL, MAPK9, TNFAIP3, ELOVL1, TMX1, AREG, GSK3B, RNF207, CRK, AKT1, IL2, LYZ, KCNJ2, FOXO1, PTTG1, ETV1,
PACS2, LIF, FBLN1, FKBP5, TXNRD1, ZAP70, HRH1, MLXIPL, TTLL5, SLC1A3, TKT, IL23A, PRIM1, PRKCE, BDNF, RUVBL1, SGK3, PPARG, CCL7, TNFSF11, PRDX6, MAP4K4, PRTG, UBE4B, SCNN1B,
IL2RA, EMILIN2, SUPT16H, GINS2, PRKCA, NCK1, TNFRSF1A, KCNQ2, SLCO1B3, NELL1, BTG2, MEG3, INS, GRB14, MGMT, CCL23, CYBA, LEPQTL1, DRD5, MAPK1, ID2, CDK1, SRY, FOS, SMN2,
TNFRSF8, CDKN1A, AHSP, FOXA2, PTPN6, TNFSF10, IRS2, FGF23, RUNX2, MIR18B, ACKR5, NFATC1, LIFR, TGFB1, CHRNB4, HP, SALL2, SCN2A, PNPT1, NR0B2, SSTR5, TGFBR2, NPPB, HSD11B1, CCN1,
ZC3H15, ZC3HAV1, BATF, IGF1R, SULT1E1, ERCC6, DRD4, CDK5R1, IL6ST, PIK3CG, NR3C2, RANBP17, SLC2A1, PLA2G2A, PER2, TXN, FOXO3, NPHS1, SLC5A2, SLC22A9, PTBP1, PRKDC, DRD1, HOXA9, PLK1,
SLC40A1, FOXP3, TP63, POLK, FGF19, APOE, LIPE, ACKR3, BIRC2, SNAI1P1, MAPK14, MAP3K7, CDK2, HFE, MIEF2, SPRED1, DROSHA, RBMXP1, ADCY5, LPAR3, CCNG2, ERBB4, HIF1A, IFITM1, ZBED4,
TG, IL6, BAG1, TH, ATM, TLR4, PROK1, BHLHE40, BRCA1, CD34, CCL19, SPRY2, CXCL14, FHL2, CSNK2A1, APTX, IFNAR1, PRDX3, RBL1, VAMP7, PDE3B, DOT1L, NR1D1, DNAJB11, GATA4,
EIF2AK3, MASP1, GSTT1, TDP1, SMAD2, LAT, ERBB3, IL11, CYP2D6, WNT5A, ADRB2, MIR9-1, DIO2, BMP4, BECN1, LMO2, MIR146B, ANPEP, FOXA1, ESR2, LRIG1, BMP2, DOCK7, ERBB2, GH1,
NKX3-1, APP, CDH2, PLA2G6, GATA1, PIN1, NFKB1, ETV4, CBX5, FGD5, RHOA, PPP5C, ALKBH5, CDC42, GSTP1, PAQR3, APOA5, GAST, DNAJC14, CDC45, S100A4, ADORA3, REG1A, CENPA, NGB,
TRPM4, IGFBP2, TFCP2L1, WRN, ALOX12, IFI16, BGLAP, F10, NPR1, IAPP, LEPR, AIM2, HNF1A, ESR1, HSD17B1, TRIP11, LHCGR, HSD17B2, MDM2, CCAR1, MIR320A, NEAT1, IL21, FXN, GPHA2,
KCNK2, BORA, ADM, MIR199A1, NLRP3, OSTN, SH2B1, PRKCB, MARCHF5, LCN1, LNPEP, HTR2A, COMT, ABCC8, HCN4, CPOX, SPI1, PROC, RLN2, HSPA8, ITGB2, IFNG, MMP14, F2, SERPINA1,
CCL22, STAT5A, AKT1S1, CRH, HLA-G, CCT3, LPL, BGN, HSPB2, CXCL8, LGALS3, BAX, SLC6A3, GLI2, WNT16, AHR, CYP2C19, PLA2G4A, GNB3, GRK2, BCL2, BMI1, ITGA2B, SFPQ, TUT4,
RPS6KB1, C3, TNFRSF9, TSHR, ANXA1, PLA2G10, IRS1, SP1, SCARB2, CTNNB1, FN1, BST2, PSEN1, SRC, HNRNPK, MID1, CDK9, TUT7, ZFYVE16, DOK5, IL18BP, FGF2, CTBP1, OPN4, FOXM1,
CCN2, DEFA1, NGFR, PLCG1, TMPRSS6, NEO1, RARA, HSPG2, MIR122, TF, SHC1, BCL2L1, IDE, CHRNA7, PCLO, AHCY, RNU1-4, NOTCH1, CYP17A1, IL9R, HLF, ADNP, POU5F1, PPBP, GHR,
ELN, CCK, NOX1, PTGS1, CXCL10, MYC, POMC, APLNR, RUVBL2, EZH2, PCYT1A, UBP1, COP1, GUCY2F, PTPA, DNMT1, TRIM33, PDIA3, TLX1, IL9, MIR199A2, SEPTIN9, CYP19A1, ACE2, GLTP,
NR1D2, SCNN1G, DPP3, XPA, IL6R, ANO1, SOX2, IL1RAP, LDHA, ITGB1, BRAF, OSBPL8, SERPINB5, CXCL16, PRDX1, MAFA, LGALS9, P2RX2, TGFA, PRDX4, ADAMTS13, PGR, TPSAB1, NONO, XIAP,
IL24, ITGAV, MAP1B, PRTN3, CLIP1, PI3, ARL2, COQ7, TGFB2, TCF7L2, RUNX1T1, RFX1, NKX2-1, HDAC4, GLRA1, BRCA2, NOS3, HNRNPU, SPP2, PTPN11, NR1H2, APOA1, KCNA5, PTGIR, GBA2,
POLA1, ACE, NEDD4, CLIC4, APOB, CHKA, PNPLA6, IL1R2, JUNB, BCHE, NPY, SERPINF1, SCN9A, PIK3C3, CALCR, SLC9A1, AURKA, TSLP, G6PC1, NR1H3, ANGPT1, PRNP, TRIP6, PDGFA, FGF4,
HEXIM1, NGF, CRP, RIGI, NEU1, OXT, ST2, DUSP6, RBM14, GRN, NMNAT2, TFPI, PTGFR, PADI2, HAX1, TICAM1, CALD1, DHX9, C1QTNF1, KCNJ11, UTS2, PNPLA2, DHFR, SUMO1, CHUK,
CLSPN, SLC6A4, FGF1, HSPA1A, PCSK9, STAT1, RPS6KA5, KCNE1, MIEF1, PAX4, MIR203A, CCKBR, MTOR, IL4, CHIT1, ARNT, NTRK1, AVPR2, FES, RRM2B, TP53, RPA1, FEN1, SRF, EGFR,
HR, ETS1, SMURF2, TLR9, TAB2, POLI, FN3K, PITX2, CASP3, TUBB1, REST, BIRC7, TAS2R14, LRRK2, ITLN1, CFTR, HSD11B2, SCN10A, UCP2, SIK1, OSM, MAD2L1BP, PTGER3, MED1, CLEC10A,
DDX3X, EREG, IL17A, EPHB2, CARM1, IL15, CACNA1A, PPP1CA, ADAMTS1, TERT, RUNX1, EZR, GALNT14, COL1A1, CAV1, PPM1D, TARDBP, A2M, ABCG2, ISG15, DNAJC5, DEFB1, TCF4, CREB1, TWIST1,
LPAR2, CP, MIR145, CERS5, RB1, PRKCZ, DPP4, CLU, FSTL3, EDN1, JDP2, IFNA1, FMNL1, ETV5, SORT1, ANOS1, FAS, PTGER2, IGF2BP1, PEA15, PCOLCE, DUOX2, ADORA2A, ATR, SLC26A4,
TSC2, IGFBP3, SIRT1, IGFALS, DLL4, MMP9, AKAP9, KCNH2, MCHR1, PDGFB, HIPK2, LPIN2, CDC25A, IL19, ACAT1, PINK1, TLR5, CACNA1E, USO1, ERG, IGF1, MIR155, ACSL4, DIABLO, RAC1,
WFDC21P, LIMK1, PTGER4, NR5A1, KLF5, COL17A1, GATA3, SERPINA10, NTRK2, RRAS, LRP5, TPI1, TRAP1, ANGPT2, RAP1B, IFITM3, PANX1, ACP1, IVL, PTPN1, GCG, GAS6, IL13, CTSD, TBC1D4,
SLC29A1, ADRB1, CDKN1B, PGRMC1, CSK, NPC1L1, FOXC1, KCNB1, PTX3, PRL, SOST, STUB1, ITGB3, WT1, GP1BA, SLC7A1, POLE, ARHGEF7, SHBG, CNR1, BTRC, EPO, UGT2B17, AKT2, MPO,
TUBB3, HMGB1, SERPINA6, MT2A, FXYD5, KDR, TNF, ATAT1, SLC2A4, TFPI2, STAT3, DOK4, IFNB1, KL, CGB3, IL18, NAMPT, NUCLEOLIN, SOX9, MET, GJA1, AR, DDIT3, CDKN2A, FLT1,
PDCL, SMARCA4, SKP1, MAP2, LRIG3, TRIM5, EGF, BIRC5, TBP, HCAR2, SRGAP2, CXCR4, CCND1, CDC7, NCOR1, ALPI, IL32, TRPA1, INHA, LEP, FGF7, CCDC88A, GDF15, IL10, RPS6KA3,
NOS1, P2RX4, EMILIN1, CBY1, TK1, CRYAB, XPO7, NDRG1, NPC1, EIF2AK2, HTN3, ITGA4, PCNA, RAPGEF3, PDPK1, KISS1, RLN1, NCOR2, CDK5, TCL1A, SLC22A6, HMOX1, TANK, FCGR3A, HSPA5,
GSTM2, GJB2, KCNA4, GAB1, PRKAA1, ADAM10, LGALS1, AICDA, NPPC, TRPV1, PIAS4, APLN, TACR1, TP53I3, HTR1A, CHEK2, NEIL3, POT1, MTNR1B, ATP7A, RPTOR, NOS1AP, PPIA, MAPK8, TGFBR3,
EP300, NKX2-5, CCL2, RGS14, PTHLH, PPARA, JAK2, ACTA1, IL1B, TMEM70, TP73, IRF3, FSHR, XPC, SSTR2, HPGD, CYP11A1, MIR9-2, HNF4A, DZIP1, TPCN1, MFF, MMP2, KCNA1, FGFR2,
IKBKB, MAPK13, MIR494, POLA2, SYNM, OLR1, ETV6, CCL17, GSK3A, DRG1, PRKAR1A, NR1I2, PTGS2, CCNE1, LTF, CNR2, OGG1, ANGPTL2, INSR, NOX4, JUN, ECE1, FKBP4, PI4K2A, CASP8,
IFNA2, PPBPP1, SCN1B, KCNMA1, CMPK1, FXYD1, ELAVL1, PTK2, PON1, SLC16A1, RGN, MAGEA3, P2RX1, FURIN, USP2, UGT2B15, RET, SLC16A2, RARB, CHRNA3, SCN5A, SRD5A2, SLC2A3, ERAP2, MAPT,
MTA2, IGFBP1, VKORC1, AGTR1, PHB1, ITGA5, RBM4, THBD, NEDD4L, APOH, HDAC8, AKR1C3, MME, CHD4, CSNK1D, POU2F1, PTH1R, PIM1, KIF11, DEFT1P, SOCS1, PROS1, IGFBP5, PLG
